CARD8
Homo sapiens, miEAA, miRTarBase mature

microRNAs (66):
hsa-miR-10a-5p, hsa-miR-10b-5p, hsa-miR-15a-5p, hsa-miR-16-5p, hsa-miR-1827, hsa-miR-1910-3p, hsa-miR-194-5p, hsa-miR-219a-1-3p, hsa-miR-221-5p, hsa-miR-224-3p, hsa-miR-2467-3p, hsa-miR-3160-3p, hsa-miR-3165, hsa-miR-3190-5p, hsa-miR-3202, hsa-miR-339-5p, hsa-miR-3612, hsa-miR-3613-3p, hsa-miR-363-5p, hsa-miR-3672, hsa-miR-375-3p, hsa-miR-377-5p, hsa-miR-383-3p, hsa-miR-3926, hsa-miR-4257,
hsa-miR-431-5p, hsa-miR-4421, hsa-miR-4487, hsa-miR-4493, hsa-miR-4533, hsa-miR-455-3p, hsa-miR-4635, hsa-miR-4668-5p, hsa-miR-4684-5p, hsa-miR-4695-5p, hsa-miR-4698, hsa-miR-4724-5p, hsa-miR-4725-5p, hsa-miR-4786-5p, hsa-miR-4793-5p, hsa-miR-4797-5p, hsa-miR-522-3p, hsa-miR-548c-3p, hsa-miR-548s, hsa-miR-555, hsa-miR-558, hsa-miR-5699-3p, hsa-miR-593-3p, hsa-miR-6079, hsa-miR-6086,
hsa-miR-629-5p, hsa-miR-6499-3p, hsa-miR-650, hsa-miR-6511a-5p, hsa-miR-6516-5p, hsa-miR-661, hsa-miR-665, hsa-miR-6732-3p, hsa-miR-6745, hsa-miR-6818-3p, hsa-miR-6861-5p, hsa-miR-6864-3p, hsa-miR-6895-3p, hsa-miR-769-5p, hsa-miR-7977, hsa-miR-8073
